Organism: Bos taurus
Source: Gene Ontology annotations
Aspect: biological process
Evidence codes: IEA electronic annotation

Genes annotated directly (1):
- KCNK9 (potassium two pore domain channel subfamily K member 9): involved in, IEA

GO term: negative regulation of aldosterone secretion
Any process that stops, prevents or reduces the frequency, rate or extent of aldosterone secretion.
Identifier: GO:2000859
Parent terms: is a negative regulation of mineralocorticoid secretion; is a regulation of aldosterone secretion
Regulates: negatively regulates aldosterone secretion
